Transcription factor: ZNF821 (zinc finger protein 821)
Species: Homo sapiens
Database: ChEA3, ARCHS4 co-expression library
Content: the 300 genes whose expression follows the factor's most closely across public RNA-seq samples

Co-expressed genes (300):
CRMP1, MLLT11, TUBB2B, TUBA1A, INA, ATAT1, TUBB3, DPYSL5, MAGED4B, TUBB2A, JPT1, NREP, TAGLN3, TERF2IP, GNG2, GSTA4, FXYD6, RTN1, FNBP1L, MAGED4, FEZ1, USP11, YWHAQ, ENO2, MACROH2A2,
TMEM35A, ST8SIA2, PAFAH1B3, BLCAP, ACTL6B, STMN4, MAGED1, REEP1, KLC1, RTN3, WSB1, PCDHB2, PNMA1, HSDL1, ELAVL4, SOX11, DLX1, MAP2, UCHL1, PJA1, STMN1, CTNNA2, NOVA1, NGRN, PKIA,
BEX4, NAP1L3, TRO, MARCKSL1, GDAP1L1, ATCAY, APBB1, GNG3, LY6H, PODXL2, SLC32A1, DLX5, CDK5R1, DPYSL4, TTC3, FSD1, PAK5, IP6K2, GAD1, RCN2, RUFY3, KLHL7, DLX2, SYT11, CELF3,
PCBP4, PFN2, GDI1, TMEM59L, RAB3A, TTC9B, REM2, ATP6V0E2, BEX1, HSD11B1L, NSG1, NOL4, CD200, DCC, MORN4, SSBP2, STMN2, FBXO21, SEPTIN3, CLASP2, PHF21B, NCAM1, MAPK10, GAP43, RBFOX2,
VSTM2A, WDR47, PNMA8A, NXPH1, NSG2, CCDC184, APBA2, FZD3, NIPSNAP1, TRIM36, BSCL2, ZC2HC1A, CXADR, FAM120A, MPP2, MAGEL2, MAP1B, DLX6, MATCAP1, POU3F4, PIK3R3, WASF1, TMSB15A, DTD1, ZNF536,
MAP6, PPP2R1A, KIF3C, DPF1, CNTFR, NUDT11, SERINC1, DCTN3, OAZ2, DCLK2, DNER, REEP2, CLIP3, MAPK8, HDAC2, TSPYL4, MAGED2, KIFAP3, CACFD1, MTCL3, TUBB2BP1, CEP170, STXBP1, PCDHGB6, PHYHIPL,
GABARAPL2, NMNAT2, SAMD14, MAGEH1, TMEM198, NRXN3, ATXN7L3B, MOAP1, ING4, APLP1, GDAP1, NARF, ELAVL2, SVBP, EIF1B, IQGAP1, H3-3A, GPC2, UBE2E3, SCN3B, TCEAL7, BEX2, PLPPR2, GRIA1, TUBAP2,
ATL1, NDN, SOX4, NDRG4, NOL4L, CADM1, PDE1A, CAST, TMEM169, SLITRK1, JAKMIP2, ZCCHC12, MARCHF6, ANKRD46, LUC7L, TSC22D1, POU3F3, DDAH2, SVOP, B4GAT1, KCTD13, BRINP1, MAPT, HCN3, PCDHA6,
DRAXIN, KIF5C, MPP3, NUDT10, GPM6A, IGFBPL1, TBCB, CSRNP3, CPT1C, SP1, AMPH, KIDINS220, ZC4H2, DNAJC18, TSPAN3, LDOC1, ATP6V1G2, MRFAP1L1, EPHB1, CERS1, SLC35E2A, CKB, PPP2CA, RUSC2, CDH2,
BRD3, TMEFF1, RTL8C, CNIH2, FAM110B, ISLR2, ARL4D, ZFHX2, RPL12, CCDC112, ATXN10, IPO7, GET1, PRRT2, SLC17A6, TLCD3B, NT5C3B, PRR36, ZNF292, TAF7, KLF7, PRPSAP2, MTSS1, CCNI, PAK3,
ELAVL3, DLL3, PGAP1, RAD23B, KLHL9, SCG3, KBTBD6, CELF5, TUBB, STOX2, RALGPS1, POLB, PBX3, CELF4, SMIM18, KIF1B, ZNF300, MYT1L, ATP6V0A1, TRIM2, MSANTD3-TMEFF1, TUSC3, DDX21, BEND5, DCTN2,
TLN1, LRRC49, SLC16A14, PPP2R2B, ZSCAN18, LRRN3, NDFIP1, NOVA2, SCN3A, ACTG1, TMSB15B, DISP3, ABI2, H3-3B, RUNX1T1, KIF21B, RPL17P50, MAPRE2, EFNA3, CRELD1, ESYT2, AASDHPPT, UBQLN2, ARK2C, VAT1L
